Organism: Escherichia coli K-12
Source: Gene Ontology annotations
Aspect: molecular function
Evidence codes: EXP inferred from experiment; IBA biological aspect of ancestor; IEA electronic annotation; ISS sequence or structural similarity

Genes annotated directly (4):
- ompT (omptin family outer membrane protease OmpT): enables, IEA
- pppA (prepilin peptidase): enables, IEA; IBA
- lspA (lipoprotein signal peptidase): enables, EXP PMID:6368552; IEA
- gspO (cryptic type II secretion system prepilin peptidase): enables, IEA; ISS; IBA

GO term: aspartic-type endopeptidase activity
Catalysis of the hydrolysis of internal, alpha-peptide bonds in a polypeptide chain by a mechanism in which a water molecule bound by the side chains of aspartic residues at the active center acts as a nucleophile.
Identifier: GO:0004190
Synonyms: aspartic endopeptidase activity
Parent terms: is a endopeptidase activity; is a aspartic-type peptidase activity
